Parathion
Homo sapiens, Harmonizome dataset HMDB Metabolites of Enzymes

An organothiophosphate insecticide that has formula C10H14NO5PS. (Chemical Entities of Biological Interest Ontology, CHEBI_27928)

Link: http://www.hmdb.ca/metabolites/HMDB01355
Set type: metabolite
Association: protein-metabolite associations by manual literature curation
Measurement: association by literature curation

Genes (27):
CYP19A1 CYP1A1 CYP1A2 CYP1B1 CYP2A13 CYP2A6 CYP2A7 CYP2B6 CYP2C18 CYP2C19 CYP2C8 CYP2C9 CYP2D6 CYP2E1 CYP2F1 CYP2J2 CYP2S1 CYP3A4 CYP3A43 CYP3A5 CYP3A7 CYP4B1 CYP4X1 CYP4Z1 PON1
PON2 PON3
